WAY-321636
Homo sapiens, Probes & Drugs

Targets (20):
- ALOX12 (arachidonate 12-lipoxygenase, 12S type): biochemical pActivity 5.3
- ATM (ATM serine/threonine kinase): biochemical pActivity 4.75
- CYP1A2 (cytochrome P450 family 1 subfamily A member 2): biochemical pActivity 5.4
- CYP2C19 (cytochrome P450 family 2 subfamily C member 19): biochemical pActivity 4.4
- CYP2D6 (cytochrome P450 family 2 subfamily D member 6 (gene/pseudogene)): biochemical pActivity 5.1
- FBXO3 (F-box protein 3): biochemical pActivity 4.7
- FFP: biochemical pActivity 4.35
- FTL (ferritin light chain): biochemical pActivity 4.45
- HSP90AA1 (heat shock protein 90 alpha family class A member 1): biochemical pActivity 5.22
- HTT (huntingtin): biochemical pActivity 5.25
- KDM4E (lysine demethylase 4E): biochemical pActivity 4.5
- L3MBTL1 (L3MBTL histone methyl-lysine binding protein 1): biochemical pActivity 4.4
- LMNA (lamin A/C): biochemical pActivity 8.0
- MPI (mannose phosphate isomerase): biochemical pActivity 4.82
- NPSR1 (neuropeptide S receptor 1): biochemical pActivity 5.2
- PF3D7_1443900: biochemical pActivity 5.53
- RORC (RAR related orphan receptor C): biochemical pActivity 5.7
- SKA: biochemical pActivity 5.95
- TGR: biochemical pActivity 4.55
- TP53 (tumor protein p53): biochemical pActivity 5.0
